Organism: Drosophila melanogaster
Source: Gene Ontology annotations
Aspect: biological process
Evidence codes: IMP mutant phenotype

Genes annotated directly (1):
- Su(var)3-7 (Suppressor of variegation 3-7): involved in, IMP PMID:9311988

GO term: positive regulation of pericentric heterochromatin formation
Any process that increases the frequency, rate or extent of pericentric heterochromatin formation.
Identifier: GO:0090053
Synonyms: positive regulation of chromatin silencing at centromere; positive regulation of pericentric heterochromatin assembly
Parent terms: is a positive regulation of heterochromatin formation; is a regulation of pericentric heterochromatin formation
Regulates: positively regulates pericentric heterochromatin formation
